microRNA set: CHST3
Species: Homo sapiens
Database: miEAA, NPInter mature

microRNAs (15):
- hsa-miR-130a-3p
- hsa-miR-15a-3p
- hsa-miR-192-3p
- hsa-miR-218-1-3p
- hsa-miR-23a-3p
- hsa-miR-23b-3p
- hsa-miR-23c
- hsa-miR-3140-3p
- hsa-miR-3148
- hsa-miR-330-3p
- hsa-miR-4326
- hsa-miR-4458
- hsa-miR-4500
- hsa-miR-665
- hsa-miR-98-5p
